Organism: Mus musculus
Source: miEAA, miRBase Seed family mature

microRNAs (1):
- mmu-miR-1900

microRNA set: GCCGCCC
